Organism: Homo sapiens
Source: GeneSigDB
Tissue: Breast
Study organism: Human
Platform: Custom cDNA Array
Source paper: PMID 17470200, Table41

Genes (10):
GEMIN7 NFKBIE GFPT2 VEGFC TNIP1 RB1CC1 PTX3 CSF1 MAP2K3 BIRC3

Signature: Breast_Albrektsen07_11genes
Table 4 Genes regulated by factor VIIa (FVIIa) (P < 0.01 and more than 2-fold) as well as protease-activated receptor 2 (PAR2) agonist peptide in MDA-MB231 cells exposed to the agonist for 6 h
